microRNA set: RTN4R
Species: Homo sapiens
Database: miEAA, miRTarBase mature

microRNAs (15):
hsa-miR-1908-5p hsa-miR-4767 hsa-miR-663a hsa-miR-6835-5p hsa-miR-6751-5p hsa-miR-6820-5p hsa-miR-608 hsa-miR-6752-5p hsa-miR-6842-5p hsa-miR-6803-5p hsa-miR-6870-5p hsa-miR-6787-5p hsa-miR-7110-5p hsa-miR-3186-5p hsa-miR-4651
